Organism: Mus musculus
Source: Enrichr library MGI Mammalian Phenotype 2017
Set type: genes associated with a phenotype

Genes (36):
- Siah2 (siah E3 ubiquitin protein ligase 2)
- Ebf1 (early B cell factor 1)
- Chst3 (carbohydrate sulfotransferase 3)
- Mgat5b (mannoside acetylglucosaminyltransferase 5, isoenzyme B)
- Ncor2 (nuclear receptor co-repressor 2)
- Terc (telomerase RNA component)
- Nfkb2 (nuclear factor of kappa light polypeptide gene enhancer in B cells 2, p49/p100)
- Tnfsf11 (tumor necrosis factor (ligand) superfamily, member 11)
- Dab1 (disabled 1)
- Csf1 (colony stimulating factor 1 (macrophage))
- Hspg2 (perlecan (heparan sulfate proteoglycan 2))
- Cebpe (CCAAT/enhancer binding protein epsilon)
- Pi16 (peptidase inhibitor 16)
- Csf1r (colony stimulating factor 1 receptor)
- Prkab1 (protein kinase, AMP-activated, beta 1 non-catalytic subunit)
- Spta1 (spectrin alpha, erythrocytic 1)
- Clcn7 (chloride channel, voltage-sensitive 7)
- Spi1 (Spi-1 proto-oncogene)
- Ppard (peroxisome proliferator activator receptor delta)
- Stim1 (stromal interaction molecule 1)
- Flt3 (FMS-like tyrosine kinase 3)
- Gata1 (GATA binding protein 1)
- Sgpl1 (sphingosine phosphate lyase 1)
- Atr (ataxia telangiectasia and Rad3 related)
- Lep (leptin)
- Fgf2 (fibroblast growth factor 2)
- Cxcr2 (C-X-C motif chemokine receptor 2)
- Col10a1 (collagen, type X, alpha 1)
- Pparg (peroxisome proliferator activated receptor gamma)
- Id1 (inhibitor of DNA binding 1, HLH protein)
- Tns3 (tensin 3)
- Ank1 (ankyrin 1, erythroid)
- Mfap2 (microfibrillar-associated protein 2)
- Arid4a (AT-rich interaction domain 4A)
- Crh (corticotropin releasing hormone)
- Ccne1 (cyclin E1)

Set: MP:0002397 abnormal bone marrow morphology
